Organism: Candida dubliniensis CD36
Source: Gene Ontology annotations
Aspect: biological process
Evidence codes: IEA electronic annotation

Genes annotated directly: acts upstream of or within, IEA (120):
CD36_00930, CD36_01450, CD36_02180, CD36_03380, CD36_04120, CD36_04570, CD36_05740, CD36_06060, CD36_06440, CD36_09860, CD36_15950, CD36_17310, CD36_19890, CD36_20150, CD36_21320, CD36_21960, CD36_25610, CD36_26380, CD36_28020, CD36_29230, CD36_29940, CD36_32950, CD36_33420, CD36_33990, CD36_34070,
CD36_40710, CD36_43180, CD36_44070, CD36_50070, CD36_50160, CD36_50350, CD36_50810, CD36_51270, CD36_54850, CD36_62100, CD36_64240, CD36_70950, CD36_80410, CD36_86240, CD36_87300, GCD2, GLN4, GUS1, IMG2, MRP17, MRP2, MRP20, MRP7, MRPL10, MRPL19,
MRPL33, MRPL40, MRPL6, MRPL8, MRPS9, RPL10, RPL10A, RPL11, RPL12, RPL13, RPL14, RPL15A, RPL16A, RPL17B, RPL18, RPL19A, RPL2, RPL20B, RPL21A, RPL23A, RPL25, RPL27A, RPL28, RPL3, RPL32,
RPL35, RPL38, RPL39, RPL40B, RPL42, RPL43A, RPL4B, RPL5, RPL6, RPL9B, RPP2A, RPP2B, RPS1, RPS12, RPS13, RPS14B, RPS15, RPS16A, RPS17B, RPS18, RPS19A, RPS20, RPS21, RPS21B, RPS22A,
RPS23A, RPS24, RPS26A, RPS27, RPS27A, RPS28B, RPS3, RPS30, RPS42, RPS4A, RPS5, RPS6A, RPS7A, RPS8A, RPS9B, RSM22, ScMNP1, UBI3, YML6, YST1

Further genes annotated to more specific terms (192):
ACO2, ARC1, CAM1-1, CD36_01400, CD36_01740, CD36_03080, CD36_03790, CD36_05130, CD36_08030, CD36_08820, CD36_11130, CD36_11480, CD36_11790, CD36_12110, CD36_12130, CD36_19020, CD36_20650, CD36_28230, CD36_28550, CD36_40820, CD36_52430, CD36_53960, CD36_60340, CD36_61150, CD36_62690,
CD36_73280, CD36_73300, CDC60, CEF3, DED1, DED81, DPS1-1, EIF4E, ERF1, GCD1, GCD6, GCD7, GCN3, GRS1, ILS1, KRS1, MES1, MSF1, MSK1, MSM1, MST1, MSW1, NAM2, PRS, SES1,
SUI1, SUI3, SUP35, tA(AGC)1, tA(AGC)2, tA(AGC)3, tA(AGC)4, tA(AGC)5, tA(AGC)6, tA(UGC)1, tA(UGC)2, tC(GCA)1, tC(GCA)2, tD(GUC)1, tD(GUC)2, tD(GUC)3, tD(GUC)4, tD(GUC)5, tD(GUC)6, tE(CUC)1, tE(UUC)1, tE(UUC)2, tE(UUC)3, tE(UUC)4, tE(UUC)5,
tE(UUC)6, tE(UUC)7, TEF2, tF(GAA)1, tF(GAA)2, tF(GAA)3, tF(GAA)4, tF(GAA)5, tG(CCC)1, tG(GCC)1, tG(GCC)2, tG(GCC)3, tG(GCC)4, tG(GCC)5, tG(GCC)6, tG(UCC)1, tG(UCC)2, tH(GUG)1, tH(GUG)2, tH(GUG)3, THS1, tI(AAU)1, tI(AAU)2, tI(AAU)3, tI(AAU)4,
tI(AAU)5, tI(AAU)6, tI(UAU)1, TIF, TIF11, TIF5, tK(CUU)1, tK(CUU)2, tK(CUU)3, tK(UUU)1, tK(UUU)2, tK(UUU)3, tK(UUU)4, tK(UUU)5, tL(AAG)1, tL(AAG)2, tL(CAA)1, tL(CAA)2, tL(CAA)3, tL(CAA)4, tL(CAA)5, tL(UAA)1, tL(UAA)2, tL(UAA)3, tL(UAA)4,
tL(UAA)5, tM(CAU)1, tM(CAU)2, tM(CAU)3, tM(CAU)4, tN(GUU)1, tN(GUU)2, tN(GUU)3, tN(GUU)4, tP(AGG)1, tP(UGG)1, tP(UGG)2, tP(UGG)3, tP(UGG)4, tP(UGG)5, tQ(CUG)1, tQ(UUG)1, tQ(UUG)2, tQ(UUG)3, tQ(UUG)4, tR(ACG)1, tR(ACG)2, tR(CCG)1, tR(CCU)1, tR(UCU)1,
tR(UCU)2, tR(UCU)3, tR(UCU)4, tR(UCU)5, tS(AGA)1, tS(AGA)2, tS(AGA)3, tS(AGA)4, tS(CAG)1, tS(CGA)1, tS(GCU)1, tS(UGA)1, tS(UGA)2, tS(UGA)3, tT(AGU)1, tT(AGU)2, tT(AGU)3, tT(AGU)4, tT(AGU)5, tT(CGU)1, tT(UGU)1, tT(UGU)2, TUF1, tV(AAC)1, tV(AAC)2,
tV(AAC)3, tV(AAC)4, tV(AAC)5, tV(AAC)6, tV(AAC)7, tV(AAC)8, tV(CAC)1, tV(UAC)1, tW(CCA)1, tW(CCA)2, tY(GUA)1, tY(GUA)2, tY(GUA)3, tY(GUA)4, TYS1, VAS1, WRS1

GO term: translation
The cellular metabolic process in which a protein is formed, using the sequence of a mature mRNA or circRNA molecule to specify the sequence of amino acids in a polypeptide chain. Translation is mediated by the ribosome, and begins with the formation of a ternary complex between aminoacylated initiator methionine tRNA, GTP, and initiation factor 2, which subsequently associates with the small subunit of the ribosome and an mRNA or circRNA. Translation ends with the release of a polypeptide chain from the ribosome.
Identifier: GO:0006412
Synonyms: protein translation
Parent terms: is a macromolecule biosynthetic process; is a protein metabolic process; part of protein biosynthetic process
Child terms with annotated genes: cytoplasmic translation (148); translational initiation (19); translational elongation (136); translational termination (4); tRNA aminoacylation for protein translation (31); mitochondrial translation (6)
